# abnormal hippocampus neuron morphology

Organism: Mus musculus (genes given as human orthologs)
Source: Harmonizome dataset MPO Gene-Phenotype Associations
Set type: phenotype
Association: gene-phenotype associations from phenotyping studies of knockout mice
Measurement: association by various assays depending on phenotype

any structural anomaly of one or more neurons residing in the hippocampal region of the brain (Mammalian Phenotype Ontology, MP_0009939)

Genes (70):
- FSHR (follicle stimulating hormone receptor)
- CLCN7 (Cl-/H+ antiporter 7)
- CD81 (CD81 molecule)
- KALRN (kalirin RhoGEF kinase)
- CTNNB1 (catenin beta 1)
- SHANK1 (SH3 and multiple ankyrin repeat domains 1)
- TRIB2 (tribbles pseudokinase 2)
- KLK8 (kallikrein related peptidase 8)
- DGKB (diacylglycerol kinase beta)
- DCX (doublecortin)
- PLCB1 (phospholipase C beta 1)
- SYN1 (synapsin I)
- TP73 (tumor protein p73)
- CACNG8 (calcium voltage-gated channel auxiliary subunit gamma 8)
- CTNNA2 (catenin alpha 2)
- NEUROD1 (neuronal differentiation 1)
- TUBA1A (tubulin alpha 1a)
- ABCB1 (ATP binding cassette subfamily B member 1)
- ATP1A3 (ATPase Na+/K+ transporting subunit alpha 3)
- HDAC2 (histone deacetylase 2)
- PRKN (parkin RBR E3 ubiquitin protein ligase)
- SLC12A6 (solute carrier family 12 member 6)
- CAV1 (caveolin 1)
- PRKAB1 (protein kinase AMP-activated non-catalytic subunit beta 1)
- MAPT (microtubule associated protein tau)
- KLF7 (KLF transcription factor 7)
- EPG5 (ectopic P-granules 5 autophagy tethering factor)
- ARSG (arylsulfatase G)
- ABI2 (abl interactor 2)
- LYST (lysosomal trafficking regulator)
- APC2 (APC regulator of Wnt signaling pathway 2)
- INPP4A (inositol polyphosphate-4-phosphatase type I A)
- GRIA2 (glutamate ionotropic receptor AMPA type subunit 2)
- STAMBP (STAM binding protein)
- CRMP1 (collapsin response mediator protein 1)
- NDEL1 (nudE neurodevelopment protein 1 like 1)
- ISLR2 (immunoglobulin superfamily containing leucine rich repeat 2)
- HPCA (hippocalcin)
- EHMT1 (euchromatic histone lysine methyltransferase 1)
- DAB1 (DAB adaptor protein 1)
- CPEB3 (cytoplasmic polyadenylation element binding protein 3)
- PPT1 (palmitoyl-protein thioesterase 1)
- CSF1 (colony stimulating factor 1)
- CACNG2 (calcium voltage-gated channel auxiliary subunit gamma 2)
- EPM2A (EPM2A glucan phosphatase, laforin)
- CLN3 (CLN3 lysosomal/endosomal transmembrane protein, battenin)
- KCNJ6 (potassium inwardly rectifying channel subfamily J member 6)
- COMMD3-BMI1 (COMMD3-BMI1 readthrough)
- SYNGAP1 (synaptic Ras GTPase activating protein 1)
- FYN (FYN proto-oncogene, Src family tyrosine kinase)
- DPYSL4 (dihydropyrimidinase like 4)
- CTNND1 (catenin delta 1)
- USP14 (ubiquitin specific peptidase 14)
- STAM (signal transducing adaptor molecule)
- CLCN3 (Cl-/H+ antiporter 3)
- MECP2 (methyl-CpG binding protein 2)
- NRP2 (neuropilin 2)
- FUS (FUS DNA/RNA binding protein)
- NR4A3 (nuclear receptor subfamily 4 group A member 3)
- RERE (arginine-glutamic acid dipeptide repeats)
- EIF4EBP2 (eukaryotic translation initiation factor 4E binding protein 2)
- CST3 (cystatin C)
- EFNA3 (ephrin A3)
- C1QA (complement C1q A chain)
- FMR1 (fragile X messenger ribonucleoprotein 1)
- DLG4 (discs large MAGUK scaffold protein 4)
- CDK5R1 (cyclin dependent kinase 5 regulatory subunit 1)
- POU1F1 (POU class 1 homeobox 1)
- ARPC3 (actin related protein 2/3 complex subunit 3)
- SLC1A2 (solute carrier family 1 member 2)

Link: http://www.informatics.jax.org/searches/Phat.cgi?id=MP:0009939
